Organism: Candida albicans SC5314
Source: Gene Ontology annotations
Aspect: molecular function
Evidence codes: IBA biological aspect of ancestor; IDA direct assay; IEA electronic annotation; ISS sequence or structural similarity

Genes annotated directly (9):
- CTR1 (high-affinity Cu transporter): enables, ISS PMID:12777486
- SOD5 (Sod5p): enables, IDA PMID:24711423; IDA PMID:31806705; IEA; IBA
- CRP1 (Crp1p): enables, ISS PMID:10737803; ISS PMID:10940034; IBA
- ZRT2 (low-affinity Zn(2+) transporter): enables, IDA PMID:35053269
- CUP1 (Cup1p): enables, IDA PMID:10517595; ISS PMID:10737803
- SOD6 (Sod6p): enables, ISS PMID:24711423; IEA; IBA
- CCC2 (Cu(2+)-transporting P-type ATPase): enables, IBA
- SOD4 (Sod4p): enables, IDA PMID:31806705; ISS PMID:24711423; IEA; IBA
- CRD2 (Crd2p): enables, ISS PMID:10940034

Genes annotated directly: enables, IEA; IBA (6):
- AMO2 (Amo2p)
- SOD1 (superoxide dismutase)
- AMO1 (Amo1p)
- CUP2 (Cup2p)
- CCS1
- MAC1 (Mac1p)

Genes annotated directly: enables, IEA (7):
COX17 COX2 FET3 FET31 FET33 FET34 FET99

GO term: copper ion binding
Binding to a copper (Cu) ion.
Identifier: GO:0005507
Synonyms: copper binding
Parent terms: is a transition metal ion binding
